Set: TRAMP-dependent tRNA surveillance pathway
Species: Homo sapiens
Database: Harmonizome dataset GO Biological Process Annotations 2025
Link: http://amigo.geneontology.org/amigo/term/GO:0071038
Set type: biological process
Association: gene-biological process associations from curated gene annotations
Measurement: association by literature curation

Genes (7):
EXOSC10, EXOSC3, EXOSC2, EXOSC8, EXOSC9, ZCCHC7, EXOSC7
